Organism: Arabidopsis thaliana
Source: Gene Ontology annotations
Aspect: biological process
Evidence codes: IMP mutant phenotype

Genes annotated directly (1):
- IDD14 (indeterminate(ID)-domain 14): acts upstream of or within, IMP PMID:21556057

GO term: negative regulation of starch catabolic process
Any process that stops, prevents or reduces the frequency, rate or extent of starch catabolic process.
Identifier: GO:2000882
Synonyms: negative regulation of starch breakdown; negative regulation of starch catabolism; negative regulation of starch degradation
Parent terms: is a negative regulation of catabolic process; is a negative regulation of macromolecule metabolic process; is a negative regulation of carbohydrate metabolic process; is a regulation of starch catabolic process
Regulates: negatively regulates starch catabolic process
